Organism: Caenorhabditis elegans
Source: Alliance of Genome Resources disease annotations
Further genes annotated only to more specific terms: 779
Evidence codes: IEA electronic annotation

Associated genes (4):
- inos-1 (Inositol-3-phosphate synthase): implicated via orthology, IEA based on Inos (Dme)
- fdgt-1 (Facilitated glucose transporter protein 1): implicated via orthology, IEA based on SLC2A4 (Hsa)
- atgl-1 (PNPLA domain-containing protein;Patatin-like phospholipase domain-containing protein atgl-1): implicated via orthology, IEA based on bmm (Dme)
- imph-1 (K Homology domain-containing protein): implicated via orthology, IEA based on Imp (Dme)

Disease: acquired metabolic disease
A disease of metabolism that has material basis in enzyme deficiency or accumulation of enzymes or toxins which interfere with normal function due to an endocrine organ disease, organ malfunction, inadequate intake, dietary deficiency, or malabsorption.
Identifier: DOID:0060158
Parent terms: is a disease of metabolism
Child terms with annotated genes: mineral metabolism disease (192); metabolic acidosis (27); hyperprolactinemia (9); hyperuricemia (35); nutrition disease (533); Reperfusion Injury (171); carotenemia (2)
